ROS in Triggering Vascular Inflammation
Homo sapiens, Enrichr library Elsevier Pathway Collection

Set type: genes taking part in a curated pathway
Resource: http://www.transgene.ru/disease-pathways/

Genes (32):
ACE, AGT, AGTR1, CCL2, CCL5, CSF2, CXCL2, CXCL8, F3, FAS, FASLG, GNAQ, ICAM1, IFNG, IL12B, IL6, MMP9, NFKBIA, NOS2, PLAU, PTGS2, RAC1, RASGRF1, RASGRP1, REN,
SELE, SMPD1, SOD1, TNF, VAV1, VCAM1, VEGFA
